CFAP184 (Homo sapiens): relations recorded in curated interaction databases

CFAP184 interacts with AHR (BioGRID) [PMID 33961781]; AKAP11 (BioGRID) [PMID 33961781]; ALMS1 (BioGRID) [PMID 33961781]; AMER1 (BioGRID) [PMID 33961781]; ANK3 (BioGRID) [PMID 33961781]; ARFGAP1 (BioGRID) [PMID 33961781]; ARFGAP2 (BioGRID) [PMID 33961781]; ARFGAP3 (BioGRID) [PMID 33961781]; ATG2B (BioGRID) [PMID 33961781]; BCOR (BioGRID) [PMID 33961781]; BLK (BioGRID) [PMID 33961781]; BORA (BioGRID) [PMID 33961781]; BRCA2 (BioGRID) [PMID 33961781]; BUB1 (BioGRID) [PMID 33961781]; C19orf44 (BioGRID) [PMID 33961781]; CAPN7 (BioGRID) [PMID 33961781]; CCDC136 (BioGRID) [PMID 33961781]; CCDC14 (BioGRID) [PMID 33961781]; CCDC22 (BioGRID) [PMID 33961781]; CCDC88A (BioGRID) [PMID 33961781]; CCP110 (BioGRID) [PMID 33961781]; CDK5RAP2 (BioGRID) [PMID 33961781]; CDR2 (BioGRID) [PMID 33961781]; CEP164 (BioGRID) [PMID 33961781]; CEP295 (BioGRID) [PMID 33961781].
CFAP184 interacts with CEP350 (BioGRID) [PMID 33961781]; CEP43 (BioGRID) [PMID 33961781]; CEP44 (BioGRID) [PMID 33961781]; CEP85L (BioGRID) [PMID 33961781]; CEP95 (BioGRID) [PMID 33961781]; CFAP263 (BioGRID) [PMID 33961781]; COG4 (BioGRID) [PMID 33961781]; CWF19L2 (BioGRID) [PMID 33961781]; DIAPH3 (BioGRID) [PMID 33961781]; DIS3L (BioGRID) [PMID 33961781]; DNA2 (BioGRID) [PMID 33961781]; DNAJB5 (BioGRID) [PMID 33961781]; DNAJB6 (BioGRID) [PMID 33961781]; DTNB (BioGRID) [PMID 33961781]; EIF4ENIF1 (BioGRID) [PMID 33961781]; ENTR1 (BioGRID) [PMID 33961781]; ERCC6L (BioGRID) [PMID 33961781]; ESPL1 (BioGRID) [PMID 33961781]; ESS2 (BioGRID) [PMID 33961781]; ETAA1 (BioGRID) [PMID 33961781]; EXOC1 (BioGRID) [PMID 33961781]; EXPH5 (BioGRID) [PMID 33961781]; FAM83D (BioGRID) [PMID 33961781]; FAM83H (BioGRID) [PMID 33961781]; FARP2 (BioGRID) [PMID 33961781].
CFAP184 interacts with GLE1 (BioGRID) [PMID 33961781]; GOPC (BioGRID) [PMID 33961781]; GPRASP2 (BioGRID) [PMID 33961781]; GRIPAP1 (BioGRID) [PMID 33961781]; GTSE1 (BioGRID) [PMID 33961781]; HAP1 (BioGRID) [PMID 33961781]; HASPIN (BioGRID) [PMID 33961781]; HAUS1 (BioGRID) [PMID 33961781]; HAUS2 (BioGRID) [PMID 33961781]; HAUS3 (BioGRID) [PMID 33961781]; HAUS5 (BioGRID) [PMID 33961781]; HAUS6 (BioGRID) [PMID 33961781]; HAUS7 (BioGRID) [PMID 33961781]; HAUS8 (BioGRID) [PMID 33961781]; HDAC3 (BioGRID) [PMID 33961781]; HDAC6 (BioGRID) [PMID 33961781]; HOOK1 (BioGRID) [PMID 33961781]; HOXD13 (BioGRID) [PMID 33961781]; ICE1 (BioGRID) [PMID 33961781]; IFFO1 (BioGRID) [PMID 33961781]; IFFO2 (BioGRID) [PMID 33961781]; IFT172 (BioGRID) [PMID 33961781]; IFT46 (BioGRID) [PMID 33961781]; INA (BioGRID) [PMID 33961781]; IQSEC1 (BioGRID) [PMID 33961781].
CFAP184 interacts with IQSEC2 (BioGRID) [PMID 33961781]; ITPKC (BioGRID) [PMID 33961781]; ITPRID2 (BioGRID) [PMID 33961781]; KANK2 (BioGRID) [PMID 33961781]; KIAA1671 (BioGRID) [PMID 33961781]; KIF11 (BioGRID) [PMID 33961781]; KIF20A (BioGRID) [PMID 33961781]; KIF23 (BioGRID) [PMID 33961781]; KNL1 (BioGRID) [PMID 33961781]; KRT8 (IntAct/BioGRID) [PMID 30021884]; MAD1L1 (BioGRID) [PMID 33961781]; MAP1B (BioGRID) [PMID 33961781]; MAPK6 (BioGRID) [PMID 33961781]; MAPK8IP2 (BioGRID) [PMID 33961781]; MAPKAP1 (BioGRID) [PMID 33961781]; MARCHF7 (BioGRID) [PMID 33961781]; MCM3AP (BioGRID) [PMID 33961781]; MIS18A (IntAct/BioGRID) [PMID 28514442, 33961781]; MKS1 (BioGRID) [PMID 33961781]; MPHOSPH9 (BioGRID) [PMID 33961781]; MSTO1 (BioGRID) [PMID 33961781]; MTFR1L (BioGRID) [PMID 33961781]; NDC80 (BioGRID) [PMID 33961781]; NEFL (BioGRID) [PMID 33961781]; NEFM (BioGRID) [PMID 33961781].
CFAP184 interacts with NIN (BioGRID) [PMID 33961781]; NSMCE4A (BioGRID) [PMID 33961781]; NUF2 (BioGRID) [PMID 33961781]; NUP62CL (BioGRID) [PMID 33961781]; ODF2L (BioGRID) [PMID 33961781]; OFD1 (BioGRID) [PMID 33961781]; PCM1 (BioGRID) [PMID 33961781]; PCNT (BioGRID) [PMID 33961781]; PDZRN3 (BioGRID) [PMID 33961781]; PEX5 (BioGRID) [PMID 33961781]; PIK3C2A (BioGRID) [PMID 33961781]; PKP4 (BioGRID) [PMID 33961781]; PLCH1 (BioGRID) [PMID 33961781]; PRKACB (BioGRID) [PMID 33961781]; PRKAR1B (BioGRID) [PMID 33961781]; PTPN13 (BioGRID) [PMID 33961781]; RET (BioGRID) [PMID 33961781]; RGPD5 (BioGRID) [PMID 33961781]; RGPD6 (BioGRID) [PMID 33961781]; RICTOR (BioGRID) [PMID 33961781]; RIPK1 (BioGRID) [PMID 33961781]; RNF20 (BioGRID) [PMID 33961781]; RNF40 (BioGRID) [PMID 33961781]; SAV1 (BioGRID) [PMID 33961781]; SENP1 (BioGRID) [PMID 33961781].
CFAP184 interacts with SEPTIN10 (BioGRID) [PMID 33961781]; SETD2 (BioGRID) [PMID 33961781]; SIPA1L2 (BioGRID) [PMID 33961781]; SLU7 (BioGRID) [PMID 33961781]; SMG5 (BioGRID) [PMID 33961781]; SMG7 (BioGRID) [PMID 33961781]; SMTN (BioGRID) [PMID 33961781]; SPAG5 (BioGRID) [PMID 33961781]; SRGAP2 (BioGRID) [PMID 33961781]; SSX2IP (BioGRID) [PMID 33961781]; STIL (BioGRID) [PMID 33961781]; STK38 (BioGRID) [PMID 33961781]; STK4 (BioGRID) [PMID 33961781]; TARS3 (BioGRID) [PMID 33961781]; TBC1D2B (BioGRID) [PMID 33961781]; TBKBP1 (BioGRID) [PMID 33961781]; TEDC1 (BioGRID) [PMID 33961781]; TFIP11 (IntAct/BioGRID) [PMID 32296183, 33961781]; TP73 (BioGRID) [PMID 33961781]; TPM1 (IntAct/BioGRID) [PMID 32296183, 33961781]; TPM2 (BioGRID) [PMID 33961781]; TPM3 (BioGRID) [PMID 33961781]; TRIM37 (BioGRID) [PMID 33961781]; TUBGCP6 (BioGRID) [PMID 33961781]; USP54 (BioGRID) [PMID 33961781].
CFAP184 interacts with VPS18 (BioGRID) [PMID 33961781]; VPS51 (BioGRID) [PMID 33961781]; VPS52 (BioGRID) [PMID 33961781]; WDR37 (BioGRID) [PMID 33961781]; WDR45 (BioGRID) [PMID 33961781]; WDR62 (BioGRID) [PMID 33961781]; ZNF195 (BioGRID) [PMID 33961781]; ZNF281 (BioGRID) [PMID 33961781]; ZNF318 (BioGRID) [PMID 33961781]; ZNF644 (BioGRID) [PMID 33961781]; ZWINT (BioGRID) [PMID 33961781].